Thyroid_gland (part 2 of 4)
Homo sapiens, Enrichr library Jensen TISSUES

Set type: genes or proteins expressed in a tissue or cell type
Resource: http://tissues.jensenlab.org/

Genes, continued:
EGFL8 EGFLAM EGFR EGLN1 EGR1 EGR2 EGR3 EGR4 EHBP1 EHBP1L1 EHD1 EHD2 EHD3 EHD4 EHF EHHADH EHMT1 EI24 EID2 EID2B EIF1 EIF1AD EIF1AX EIF1B EIF2A
EIF2AK1 EIF2AK2 EIF2AK3 EIF2AK4 EIF2B1 EIF2B2 EIF2B3 EIF2B4 EIF2B5 EIF2D EIF2S1 EIF2S2 EIF2S3 EIF2S3B EIF3A EIF3B EIF3C EIF3CL EIF3D EIF3E EIF3F EIF3G EIF3H EIF3I EIF3J
EIF3K EIF3L EIF3M EIF4A1 EIF4A2 EIF4A3 EIF4B EIF4E EIF4E1B EIF4E2 EIF4E3 EIF4EBP1 EIF4EBP2 EIF4EBP3 EIF4ENIF1 EIF4G1 EIF4G2 EIF4G3 EIF4H EIF5 EIF5A EIF5A2 EIF5B EIF6 EIPR1
ELAC1 ELAC2 ELAPOR1 ELAPOR2 ELAVL1 ELAVL3 ELF1 ELF2 ELF3 ELF4 ELK1 ELK3 ELK4 ELL ELL2 ELL3 ELMO1 ELMO2 ELMO3 ELMOD2 ELMOD3 ELN ELOA ELOA3BP ELOA3P
ELOB ELOC ELOF1 ELOVL1 ELOVL2 ELOVL3 ELOVL4 ELOVL5 ELOVL6 ELOVL7 ELP1 ELP2 ELP3 ELP4 ELP5 ELP6 EMB EMC1 EMC10 EMC2 EMC3 EMC4 EMC6 EMC7 EMC8
EMC9 EMCN EMD EME2 EMID1 EMILIN2 EMILIN3 EML1 EML2 EML3 EML4 EML5 EML6 EMP1 EMP2 EMP3 EMSY ENAH ENC1 ENDOD1 ENDOG ENDOV ENG ENGASE ENHO
ENKD1 ENO1 ENO2 ENO3 ENOPH1 ENOSF1 ENOX2 ENPEP ENPP1 ENPP2 ENPP4 ENPP5 ENSA ENTPD1 ENTPD3 ENTPD4 ENTPD5 ENTPD6 ENTPD7 ENTR1 ENTREP1 ENTREP2 ENTREP3 ENY2 EOGT
EOLA1 EOMES EP300 EP400 EP400P1 EPAS1 EPB41 EPB41L1 EPB41L2 EPB41L3 EPB41L4A EPB41L4B EPB41L5 EPC1 EPC2 EPCAM EPCIP-AS1 EPDR1 EPG5 EPHA1 EPHA2 EPHA3 EPHA4 EPHA6 EPHB1
EPHB2 EPHB3 EPHB4 EPHB6 EPHX1 EPHX2 EPHX3 EPHX4 EPM2A EPM2AIP1 EPN1 EPN2 EPN3 EPOR EPRS1 EPS15 EPS15L1 EPS8 EPS8L1 EPS8L2 EPS8L3 EPSTI1 EPYC ERAL1 ERAP1
ERAP2 ERBB2 ERBB3 ERBB4 ERBIN ERC1 ERC2 ERCC1 ERCC2 ERCC3 ERCC4 ERCC5 ERCC6L ERCC6L2 ERCC8 EREG ERF ERFE ERG ERG28 ERGIC1 ERGIC2 ERGIC3 ERH ERI1
ERI2 ERI3 ERICH1 ERICH2 ERICH4 ERLEC1 ERLIN1 ERLIN2 ERMAP ERMARD ERMN ERMP1 ERN1 ERO1A ERO1B ERP27 ERP29 ERP44 ERRFI1 ERV3-1 ESAM ESCO1 ESCO2 ESD ESF1
ESM1 ESPN ESPNL ESR1 ESR2 ESRP1 ESRP2 ESRRA ESRRG ESS2 ESYT1 ESYT2 ESYT3 ETAA1 ETF1 ETFA ETFB ETFBKMT ETFDH ETFRF1 ETHE1 ETNK1 ETNK2 ETNPPL ETS1
ETS2 ETV1 ETV3 ETV4 ETV5 ETV6 ETV7 EVA1A EVA1C EVC EVC2 EVI2A EVI2B EVI5 EVI5L EVL EVPL EWSR1 EXD2 EXD3 EXO5 EXOC1 EXOC2 EXOC3 EXOC3-AS1
EXOC3L1 EXOC3L2 EXOC4 EXOC5 EXOC6 EXOC6B EXOC7 EXOC8 EXOG EXOSC1 EXOSC10 EXOSC2 EXOSC3 EXOSC4 EXOSC5 EXOSC6 EXOSC7 EXOSC8 EXOSC9 EXT1 EXT2 EXTL2 EXTL3 EYA2 EYA3
EYA4 EZH1 EZH2 EZR F10 F11R F13A1 F13B F2R F2RL1 F2RL3 F2Z313 F2Z352 F2Z353 F3 F5 F5H2M6 F5H5A5 F5H898 F6X152 F8 F8A1 F8A2 F8VRJ9 F8WDT6
FA2H FAABTP FAAH FAAH2 FAAP100 FAAP20 FAAP24 FABP3 FABP4 FABP5 FABP7 FADD FADS1 FADS2 FADS3 FAF1 FAF2 FAH FAHD1 FAHD2A FAHD2B FAIM FAM107A FAM107B FAM110B
FAM110C FAM111A FAM111B FAM114A1 FAM114A2 FAM117A FAM117B FAM120A FAM120A2P FAM120AOS FAM120B FAM120C FAM124A FAM131A FAM133A FAM133B FAM135A FAM13A FAM13B FAM13C FAM149A FAM149B1 FAM151A FAM153A FAM153B
FAM153CP FAM156A FAM161A FAM161B FAM162A FAM162B FAM167A FAM167B FAM168A FAM168B FAM169A FAM171A1 FAM171B FAM174A FAM174B FAM174C FAM177A1 FAM181A FAM184A FAM184B FAM185A FAM187A FAM193A FAM193B FAM199X
FAM204A FAM209A FAM20A FAM20B FAM20C FAM216A FAM217A FAM217B FAM218A FAM219A FAM219B FAM21D FAM220A FAM221A FAM221B FAM222A FAM222B FAM227A FAM227B FAM228B FAM229B FAM234B FAM241A FAM241B FAM24A
FAM24B FAM25G FAM27D1 FAM32A FAM3A FAM3B FAM3C FAM3D FAM47E FAM50A FAM50B FAM53A FAM53B FAM53C FAM76A FAM76B FAM81A FAM81B FAM86B1 FAM86B2 FAM86C1P FAM89A FAM89B FAM8A1 FAM91A1
FAN1 FANCA FANCC FANCD2 FANCE FANCF FANCG FANCI FANCL FANCM FANK1 FAP FAR1 FAR2 FARP1 FARP2 FARS2 FARSA FARSB FAS FASN FASTK FASTKD1 FASTKD2 FASTKD3
FASTKD4 FASTKD5 FAT1 FAT4 FAU FAXC FAXDC2 FBF1 FBH1 FBL FBLIM1 FBLN1 FBLN2 FBLN5 FBLN7 FBN1 FBP1 FBRS FBRSL1 FBXL12 FBXL14 FBXL16 FBXL17 FBXL19 FBXL2
FBXL20 FBXL22 FBXL3 FBXL4 FBXL5 FBXL6 FBXL7 FBXL8 FBXL9P FBXO10 FBXO11 FBXO15 FBXO16 FBXO2 FBXO21 FBXO22 FBXO25 FBXO27 FBXO28 FBXO3 FBXO30 FBXO31 FBXO32 FBXO33 FBXO34
FBXO36 FBXO38 FBXO4 FBXO42 FBXO44 FBXO45 FBXO46 FBXO47 FBXO5 FBXO6 FBXO7 FBXO8 FBXO9 FBXW10 FBXW11 FBXW2 FBXW4 FBXW5 FBXW7 FBXW8 FBXW9 FCAR FCER1A FCER1G FCF1
FCGBP FCGR1A FCGR1BP FCGR2A FCGR2B FCGR3A FCGR3B FCGRT FCHO2 FCHSD1 FCHSD2 FCMR FCN1 FCN3 FCRL1 FCRL2 FCRL3 FCRL4 FCRL5 FCSK FDFT1 FDPS FDX1 FDXR FECH
FEM1A FEM1B FEM1C FEN1 FER FER1L6 FERD3L FERMT1 FERMT2 FERMT3 FERRY3 FES FETUB FEZ1 FEZ2 FGD1 FGD2 FGD3 FGD4 FGD5 FGD6 FGF1 FGF11 FGF12 FGF13
FGF19 FGF2 FGF21 FGF7 FGFBP3 FGFR1 FGFR1OP2 FGFR2 FGFRL1 FGGY FGL2 FGR FH FHAD1 FHDC1 FHIP1A FHIP1B FHIP2A FHIP2B FHIT FHL1 FHL2 FHL3 FHL5 FHOD1
FHOD3 FIBIN FIBP FICD FIG4 FIGNL1 FILIP1 FILIP1L FIMP1 FIP1L1 FIRRM FIS1 FITM2 FIZ1 FJX1 FKBP10 FKBP11 FKBP14 FKBP15 FKBP1A FKBP1B FKBP1C FKBP2 FKBP3 FKBP4
FKBP5 FKBP7 FKBP8 FKBP9 FKRP FKTN FLAD1 FLCN FLG2 FLI1 FLII FLJ14082 FLNA FLNB FLNC FLOT1 FLOT2 FLRT1 FLRT2 FLRT3 FLT1 FLT3LG FLT4 FLVCR1 FLVCR2
FLYWCH1 FLYWCH2 FMC1 FMN1 FMN2 FMNL1 FMNL2 FMNL3 FMO1 FMO2 FMO4 FMO5 FMOD FMR1 FN1 FN3K FN3KRP FNBP1 FNBP1L FNBP4 FNDC1 FNDC10 FNDC3A FNDC3B FNDC4
FNDC5 FNIP1 FNIP2 FNTA FOCAD FOLH1 FOLR1 FOLR2 FOLR3 FOS FOSB FOSL2 FOXA3 FOXC1 FOXE1 FOXF1 FOXF2 FOXH1 FOXJ1 FOXJ2 FOXJ3 FOXK2 FOXN2 FOXN3 FOXO1
FOXO3 FOXO4 FOXP1 FOXP2 FOXP4 FOXQ1 FOXRED1 FOXRED2 FP15737 FPGS FPR1 FPR2 FPR3 FRA10AC1 FRAS1 FRAT2 FREM2 FRG1 FRG1BP FRMD3 FRMD4A FRMD4B FRMD5 FRMD6 FRMD8
FRMPD3 FRRS1 FRS2 FRS3 FRY FRYL FRZB FSAF1 FSCB FSCN1 FSD1 FSD1L FSTL1 FSTL3 FSTL4 FSTL5 FTH1 FTL FTMT FTO FTSJ1 FTSJ3 FUBP1 FUBP3 FUCA1
FUCA2 FUNDC1 FUNDC2 FUOM FURIN FUS FUT1 FUT3 FUT7 FUT8 FUZ FXN FXR1 FXR2 FXYD3 FXYD5 FXYD6 FYB1 FYCO1 FYN FYRD1 FYTTD1 FZD1 FZD2 FZD3
FZD4 FZD5 FZD6 FZD7 FZD8 FZR1 G0S2 G2E3 G3BP1 G3BP2 G5E958 G5E9X9 G6PC3 G6PD GAA GAB1 GAB2 GAB3 GAB4 GABARAP GABARAPL2 GABARAPL3 GABPA GABPB1 GABPB2
GABRB3 GABRE GABRG1 GABRG3 GABRQ GABRR2 GAD2 GADD45A GADD45B GADD45G GADD45GIP1 GAK GAL GAL3ST3 GALC GALE GALK1 GALK2 GALM GALNS GALNT1 GALNT10 GALNT11 GALNT12 GALNT14
GALNT15 GALNT16 GALNT17 GALNT18 GALNT2 GALNT3 GALNT6 GALNT7 GALNT9 GALNTL5 GALNTL6 GALR2 GALT GAMT GANAB GANC GAPDH GAPVD1 GAR1 GAREM1 GAREM2 GARIN1B GARIN2 GARIN5A GARIN5B
GARNL3 GARRE1 GARS1 GART GAS1 GAS2 GAS2L1 GAS6 GAS7 GASK1A GASK1B GATA2 GATA3 GATA6 GATAD1 GATAD2A GATAD2B GATB GATD1 GATD3 GATM GBA1 GBA2 GBE1 GBF1
GBGT1 GBP1 GBP2 GBP3 GBP4 GBP5 GCA GCAT GCC1 GCC2 GCDH GCFC2 GCH1 GCHFR GCKR GCLC GCLM GCM2 GCN1 GCNT1 GCNT2 GCNT3 GCNT7 GCOM1 GCSAM
GCSH GDAP1 GDAP1L1 GDAP2 GDE1 GDF10 GDF11 GDF15 GDI1 GDI2 GDPD1 GDPD2 GDPD3 GDPD5 GDPGP1 GEM GEMIN2 GEMIN4 GEMIN5 GEMIN6 GEMIN7 GEMIN8 GEN1 GET1 GET3
GET4 GFER GFM1 GFM2 GFOD1 GFOD2 GFPT1 GFPT2 GFRA2 GFUS GGA1 GGA2 GGA3 GGACT GGCT GGCX GGH GGNBP2 GGPS1 GGT1 GGT2P GGT5 GGT6 GGT7 GGTLC3
GH2 GHDC GHITM GHR GID4 GID8 GIGYF1 GIGYF2 GIMAP1 GIMAP2 GIMAP4 GIMAP5 GIMAP6 GIMAP7 GIMAP8 GIN1 GINM1 GINS1 GINS2 GINS3 GINS4 GIPC1 GIPC3 GIT1 GIT2
GJA1 GJA4 GJA5 GJB2 GJB5 GJB6 GJC1 GK GK2 GK5 GKAP1 GKN2 GLA GLB1 GLB1L GLB1L2 GLB1L3 GLCCI1 GLCE GLDC GLDN GLE1 GLG1 GLI3 GLIPR1
GLIPR1L2 GLIPR2 GLIS1 GLIS2 GLIS3 GLMN GLMP GLO1 GLOD4 GLP1R GLRA1 GLRA2 GLRX GLRX2 GLRX3 GLRX5 GLS GLS2 GLT1D1 GLT8D1 GLT8D2 GLTP GLUD1 GLUD2 GLUL
GLYCTK GLYR1 GM2A GMCL1 GMDS GMEB1 GMEB2 GMFB GMFG GMIP GMNN GMPPA GMPPB GMPR GMPR2 GMPS GNA11 GNA12 GNA13 GNA14 GNA15 GNAI1 GNAI2 GNAI3 GNAL
GNAO1 GNAQ GNAS GNAZ GNB1 GNB2 GNB3 GNB4 GNB5 GNE GNG10 GNG11 GNG12 GNG13 GNG2 GNG4 GNG5 GNG5B GNG7 GNGT2 GNL1 GNL2 GNL3 GNL3L GNLY
GNMT GNPAT GNPDA1 GNPDA2 GNPNAT1 GNPTAB GNPTG GNRH1 GNRH2 GNS GOLGA1 GOLGA2 GOLGA3 GOLGA4 GOLGA5 GOLGA6L9 GOLGA7 GOLGA8A GOLGA8B GOLGA8K GOLGA8N GOLGA8O GOLGA8Q GOLGA8R GOLGB1
GOLIM4 GOLM1 GOLM2 GOLPH3 GOLPH3L GOLT1B GON4L GON7 GOPC GORAB GORASP1 GORASP2 GOSR1 GOSR2 GOT1 GOT2 GP1BB GP6 GPAA1 GPALPP1 GPAM GPAT2 GPAT3 GPAT4 GPATCH1
GPATCH11 GPATCH2 GPATCH2L GPATCH3 GPATCH4 GPATCH8 GPBAR1 GPBP1 GPBP1L1 GPC1 GPC3 GPC4 GPC5 GPC6 GPCPD1 GPD1L GPD2 GPER1 GPHN GPHRB GPI GPIHBP1 GPKOW GPLD1 GPM6A
GPM6B GPN1 GPN2 GPN3 GPNMB GPR101 GPR107 GPR108 GPR132 GPR135 GPR137 GPR137B GPR143 GPR146 GPR15 GPR153 GPR155 GPR156 GPR157 GPR158 GPR160 GPR161 GPR171 GPR174 GPR176
GPR179 GPR180 GPR183 GPR27 GPR31 GPR32 GPR34 GPR4 GPR45 GPR61 GPR62 GPR75 GPR78 GPR83 GPRASP1 GPRASP2 GPRASP3 GPRC5A GPRC5B GPRC5C GPRIN2 GPRIN3 GPS1 GPS2 GPT
GPT2 GPX1 GPX3 GPX4 GPX7 GPX8 GRAMD1A GRAMD1B GRAMD1C GRAMD2A GRAMD2B GRAMD4 GRAP GRB10 GRB14 GRB2 GRB7 GREB1 GREB1L GRHL1 GRHL2 GRHPR GRIA3 GRID1 GRID2IP
GRIK2 GRIK4 GRIK5 GRIN2C GRINA GRIP1 GRIPAP1 GRK1 GRK2 GRK3 GRK4 GRK5 GRK6 GRM4 GRM8 GRN GRPEL1 GRPEL2 GRSF1 GRTP1 GRWD1 GRXCR1 GSAP GSDMA GSDMB
GSDMD GSDME GSE1 GSK3A GSK3B GSKIP GSN GSPT1 GSPT2 GSR GSS GSTA1 GSTA2 GSTA3 GSTA4 GSTA5 GSTCD GSTK1 GSTM1 GSTM2 GSTM3 GSTM4 GSTM5 GSTO1 GSTO2
GSTP1 GSTT1 GSTT2B GSTZ1 GSX1 GTF2A1 GTF2A2 GTF2B GTF2E1 GTF2E2 GTF2F1 GTF2F2 GTF2H1 GTF2H2 GTF2H2C GTF2H3 GTF2H5 GTF2I GTF2IRD1 GTF2IRD2 GTF2IRD2B GTF3A GTF3C1 GTF3C2 GTF3C3
GTF3C4 GTF3C5 GTF3C6 GTPBP1 GTPBP10 GTPBP2 GTPBP3 GTPBP4 GTPBP6 GTPBP8 GTSF1L GUCA2A GUCD1 GUCY1A1 GUCY1A2 GUCY1B1 GUCY2C GUCY2F GUF1 GUK1 GULP1 GUSB GXYLT1 GXYLT2 GYG1
GYG2 GYPA GYPC GYS1 GZF1 GZMA H0Y5S2 H0Y6H1 H1-0 H1-1 H1-10 H1-2 H1-4 H1-8 H2AC19 H2AC21 H2AC25 H2AC6 H2AC8 H2AX H2AZ1 H2AZ2 H2BC12 H2BC21 H2BC26
H2BC5 H2BW2 H3-3A H3-3B H3-4 H3-5 H3BLX2 H3BQZ7 H3C10 H4C3 H4C9 H6PD H7BYB4 H7BYR5 HAAO HABP2 HABP4 HACD1 HACD2 HACD3 HACD4 HACE1 HACL1 HACL2 HADH
HADHA HADHB HAGH HAGHL HAMP HAP1 HAPSTR1 HARBI1 HARS1 HARS2 HAS1 HAS3 HAT1 HAUS1 HAUS2 HAUS3 HAUS4 HAUS5 HAUS6 HAUS7 HAUS8 HAX1 HBA1 HBB HBEGF
HBP1 HBS1L HCAR2 HCCS HCFC1 HCFC1R1 HCFC2 HCK HCLS1 HCN1 HCN3 HCST HDAC1 HDAC10 HDAC11 HDAC2 HDAC3 HDAC4 HDAC5 HDAC6 HDAC7 HDAC8 HDAC9 HDDC2 HDDC3
HDGF HDGFL1 HDGFL2 HDGFL3 HDHD2 HDHD3 HDHD5 HDIP1 HDLBP HDX HEATR1 HEATR3 HEATR5A HEATR5B HEATR6 HEBP1 HEBP2 HECA HECTD1 HECTD2 HECTD3 HECTD4 HECW1 HECW2 HEG1
HELQ HELZ HELZ2 HEMGN HEMK1 HEMK2 HENMT1 HEPACAM2 HEPH HERC1 HERC2 HERC3 HERC4 HERC5 HERC6 HERPUD1 HERPUD2 HES1 HES6 HESX1 HEXA HEXB HEXD HEXIM1 HEXIM2
HEY1 HEY2 HEYL HFE HFM1 HGD HGF HGFAC HGH1 HGS HGSNAT HHAT HHATL HHEX HHIPL2 HIBADH HIBCH HIC1 HIC2 HID1 HIF1A HIF1AN HIF3A HIGD1A HIGD1B
HIGD2A HIGD2B HIKESHI HILPDA HINFP HINT1 HINT2 HINT3 HIP1 HIP1R HIPK1 HIPK2 HIPK3 HIRIP3 HIVEP1 HIVEP2 HIVEP3 HJURP HK1 HK2 HKDC1 HLA-A HLA-B HLA-C HLA-DMB
HLA-DPB1 HLA-DQA1 HLA-DRA HLA-DRB1 HLA-DRB5 HLA-E HLA-F HLCS HLF HLTF HLX HM13 HMBOX1 HMCES HMCN1 HMCN2 HMG20A HMG20B HMGA1 HMGB1 HMGB2 HMGB3 HMGCL HMGCLL1 HMGCR
HMGCS1 HMGN1 HMGN2 HMGN3 HMGN4 HMGN5 HMGXB3 HMGXB4 HMOX1 HMOX2 HMX1 HMX3 HNF1B HNF4G HNMT HNRNPA0 HNRNPA1 HNRNPA2B1 HNRNPA3 HNRNPAB HNRNPC HNRNPD HNRNPDL HNRNPF HNRNPH1
HNRNPH2 HNRNPH3 HNRNPK HNRNPL HNRNPLL HNRNPM HNRNPR HNRNPU HNRNPUL1 HNRNPUL2 HOGA1 HOMER1 HOMER2 HOMER3 HOMEZ HOOK1 HOOK2 HOOK3 HOPX HORMAD1 HOXA11 HOXA4 HOXB3 HOXC10 HOXC11
HOXC13 HOXD12 HOXD8 HP HP1BP3 HPCAL1 HPD HPF1 HPGD HPN HPRT1 HPS1 HPS3 HPS4 HPS5 HPS6 HR HRAS HRC HRK HRNR HS1BP3 HS2ST1 HS3ST1 HS3ST2
HS6ST1 HS6ST2 HS6ST3 HSBP1 HSBP1L1 HSCB HSD11B1L HSD11B2 HSD17B10 HSD17B11 HSD17B12 HSD17B14 HSD17B3 HSD17B4 HSD17B6 HSD17B7 HSD3B1 HSD3B2 HSD3B7 HSDL1 HSDL2 HSF1 HSF2 HSF4 HSH2D
HSP90AA1 HSP90AB1 HSP90B1 HSPA12A HSPA12B HSPA13 HSPA14 HSPA1A HSPA1B HSPA2 HSPA4 HSPA4L HSPA5 HSPA6 HSPA8 HSPA9 HSPB1 HSPB2 HSPB6 HSPB7 HSPB8 HSPBAP1 HSPBP1 HSPD1 HSPE1
HSPG2 HSPH1 HTATIP2 HTATSF1 HTN3 HTR1E HTR6 HTRA1 HTRA2 HTRA3 HTT HUS1 HUWE1 HVCN1 HYAL1 HYAL2 HYCC1 HYCC2 HYDIN HYI HYKK HYLS1 HYOU1 HYPK I3L0A6
I3L0F6 I3L0H9 I3L2F9 IAH1 IARS1 IARS2 IBA57 IBTK ICA1 ICA1L ICAM1 ICAM2 ICAM3 ICE1 ICE2 ICMT ICOSLG ID1 ID2 ID3 ID4 IDE IDH1 IDH2 IDH3A
IDH3B IDH3G IDI1 IDNK IDO1 IDS IDUA IER2 IER3 IER3IP1 IER5 IER5L IFFO1 IFFO2 IFI16 IFI27 IFI27L1 IFI27L2 IFI30 IFI35 IFI44 IFI44L IFI6 IFIH1 IFIT1
IFIT2 IFIT3 IFIT5 IFITM1 IFITM2 IFITM3 IFITM5 IFNAR1 IFNE IFNGR1 IFNGR2 IFNK IFNL2 IFNLR1 IFRD1 IFRD2 IFT122 IFT140 IFT172 IFT20 IFT22 IFT25 IFT27 IFT38 IFT43
IFT46 IFT52 IFT54 IFT56 IFT57 IFT70A IFT70B IFT74 IFT80 IFT81 IFT88 IFTAP IGBP1 IGDCC4 IGF1 IGF1R IGF2 IGF2BP2 IGF2R IGFBP2 IGFBP3 IGFBP4 IGFBP5 IGFBP6 IGFBP7
IGFBPL1 IGFL2 IGFLR1 IGFN1 IGHMBP2 IGIP IGSF1 IGSF10 IGSF11 IGSF23 IGSF3 IGSF5 IGSF6 IGSF8 IGSF9 IGSF9B IK IKBIP IKBKB IKBKE IKBKE-AS1 IKBKG IKZF1 IKZF2 IKZF4
IKZF5 IL10RA IL10RB IL11RA IL13RA1 IL15 IL15RA IL16 IL17D IL17RA IL17RB IL17RC IL17RE IL18 IL18BP IL1A IL1B IL1R1 IL1RAP IL1RAPL2 IL1RN IL22RA1 IL22RA2 IL23A IL24
IL27RA IL2RB IL2RG IL32 IL33 IL33R IL34 IL36R IL3RA IL4R IL6R IL6ST IL7R ILDR1 ILF2 ILF3 ILK ILKAP ILRUN IMMP1L IMMP2L IMMT IMP3 IMP4 IMPA1
IMPA2 IMPACT IMPDH1 IMPDH2 INAVA INCA1 INCENP INE1 INF2 ING1 ING2 ING3 ING4 ING5 INHBB INHBE INIP INKA2 INO80 INO80B INO80C INO80D INO80E INPP1 INPP4A
INPP4B INPP5A INPP5B INPP5D INPP5E INPP5F INPP5J INPP5K INPPL1 INSIG1 INSIG2 INSM2 INSR INTS1 INTS10 INTS11 INTS12 INTS13 INTS14 INTS15 INTS2 INTS3 INTS4 INTS5 INTS6
INTS6L INTS7 INTS8 INTS9 INTU INVS IP6K1 IP6K2 IP6K3 IPCEF1 IPMK IPO11 IPO13 IPO4 IPO5 IPO7 IPO8 IPO9 IPPK IQCB1 IQCC IQCE IQCH IQCK IQCN
IQGAP1 IQGAP2 IQGAP3 IQSEC1 IQSEC2 IQUB IRAG1 IRAG2 IRAK1 IRAK1BP1 IRAK2 IRAK3 IRAK4 IREB2 IRF1 IRF2 IRF2BP1 IRF2BP2 IRF2BPL IRF3 IRF4 IRF5 IRF6 IRF7 IRF8
IRF9 IRGQ IRS1 IRS2 IRX2 IRX3 ISCA1 ISCA2 ISCU ISG15 ISG20 ISG20L2 ISL1 ISL2 ISLR ISM1 ISOC1 ISOC2 IST1 ISX ISY1 ISYNA1 ITCH ITFG1 ITFG2
ITGA1 ITGA10 ITGA11 ITGA2 ITGA2B ITGA3 ITGA4 ITGA5 ITGA6 ITGA7 ITGA8 ITGA9 ITGAD ITGAE ITGAL ITGAM ITGAV ITGAX ITGB1 ITGB1BP1 ITGB2 ITGB3BP ITGB4 ITGB5 ITGB6
ITGB7 ITGBL1 ITIH2 ITIH5 ITM2A ITM2B ITM2C ITPA ITPK1 ITPKB ITPKC ITPR1 ITPR2 ITPR3 ITPRID1 ITPRID2 ITPRIP ITPRIPL1 ITPRIPL2 ITSN1 ITSN2 IVD IVNS1ABP IWS1 IYD
IZUMO4 JADE1 JADE2 JADE3 JAG1 JAG2 JAGN1 JAK1 JAK2 JAM2 JAM3 JAML JARID2 JAZF1 JCAD JCHAIN JDP2 JHY JKAMP JMJD1C JMJD4 JMJD6 JMJD8 JMY JOSD1
JOSD2 JPH1 JPH2 JPT1 JPT2 JRKL JSRP1 JTB JUN JUNB JUND JUP KAAG1 KALRN KANK1 KANK2 KANK3 KANSL1 KANSL1L KANSL2 KANSL3 KARS1 KASH5 KAT14 KAT2A
KAT2B KAT5 KAT6A KAT6B KAT7 KAT8 KATNA1 KATNAL1 KATNAL2 KATNB1 KATNBL1 KATNIP KAZALD1 KAZN KBTBD11 KBTBD2 KBTBD3 KBTBD4 KBTBD6 KBTBD7 KCMF1 KCNA1 KCNA2 KCNA5 KCNA6
KCNAB1 KCNAB2 KCNB1 KCNC1 KCNC3 KCNC4 KCNE3 KCNE4 KCNG2 KCNG4 KCNH3 KCNH6 KCNH8 KCNIP1 KCNIP3 KCNIP4 KCNJ1 KCNJ10 KCNJ11 KCNJ13 KCNJ15 KCNJ16 KCNJ5 KCNJ5-AS1 KCNJ8
KCNK1 KCNK13 KCNK15 KCNK2 KCNK5 KCNK6 KCNMA1 KCNMB2 KCNMB4 KCNN3 KCNN4 KCNQ1 KCNQ2 KCNQ5 KCNS1 KCNS3 KCNT2 KCNV2 KCTD1 KCTD10 KCTD11 KCTD12 KCTD13 KCTD14 KCTD15
KCTD17 KCTD18 KCTD19 KCTD2 KCTD20 KCTD21 KCTD3 KCTD4 KCTD5 KCTD6 KCTD7 KCTD8 KCTD9 KDELR1 KDELR2 KDELR3 KDF1 KDM1A KDM1B KDM2A KDM2B KDM3A KDM3B KDM4A KDM4B
KDM4C KDM4E KDM5A KDM5B KDM5C KDM5D KDM6A KDM6B KDM7A KDM8 KDR KDSR KEAP1 KGD4 KHDC4 KHDRBS1 KHDRBS2 KHDRBS3 KHK KHNYN KHSRP KIAA0232 KIAA0319L KIAA0513 KIAA0586
KIAA0753 KIAA0825 KIAA0930 KIAA1143 KIAA1191 KIAA1217 KIAA1328 KIAA1586 KIAA1614 KIAA1671 KIAA1958 KIAA2013 KICS2 KIDINS220 KIF11 KIF12 KIF13A KIF13B KIF15 KIF16B KIF17 KIF1B KIF1C KIF20B KIF21A
KIF22 KIF23 KIF26B KIF27 KIF2A KIF3A KIF3B KIF3C KIF4A KIF4B KIF5A KIF5B KIF5C KIF6 KIF7 KIF9 KIFAP3 KIFBP KIFC1 KIFC2 KIFC3 KIN KIRREL1 KIRREL2 KIRREL3
KIT KITLG KL KLC1 KLC2 KLC4 KLF10 KLF11 KLF12 KLF13 KLF14 KLF15 KLF16 KLF2 KLF3 KLF4 KLF5 KLF6 KLF7 KLF8 KLF9 KLHDC1 KLHDC10 KLHDC2 KLHDC3
KLHDC4 KLHDC7A KLHDC7B KLHDC8A KLHDC8B KLHDC9 KLHL1 KLHL11 KLHL12 KLHL13 KLHL14 KLHL15 KLHL17 KLHL18 KLHL2 KLHL20 KLHL21 KLHL23 KLHL24 KLHL25 KLHL26 KLHL27 KLHL28 KLHL3 KLHL31
KLHL33 KLHL36 KLHL38 KLHL4 KLHL40 KLHL41 KLHL42 KLHL5 KLHL7 KLHL8 KLHL9 KLK1 KLK15 KLK2 KLK4 KLK9 KLRG2 KLRK1 KM-PA-2 KMT2A KMT2C KMT2D KMT2E KMT5A KMT5B
KMT5C KNOP1 KNSTRN KNTC1 KPNA1 KPNA2 KPNA3 KPNA4 KPNA5 KPNA6 KPNB1 KPTN KRABD1 KRABD2 KRABD3 KRABD4 KRABD5 KRAS KRCC1 KREMEN1 KRI1 KRIT1 KRR1 KRT10 KRT10-AS1
KRT14 KRT17 KRT18 KRT19 KRT222 KRT5 KRT6A KRT6C KRT7 KRT73 KRT75 KRT8 KRT82 KRT83 KRTAP15-1 KRTAP22-1 KRTAP22-2 KRTAP24-1 KRTAP27-1 KRTAP3-2 KRTAP4-2 KRTCAP2 KRTCAP3 KSR1 KSR2
KTI12 KTN1 KXD1 KY KYAT1 KYAT3 L1TD1 L2HGDH L3HYPDH L3MBTL1 L3MBTL2 L3MBTL3 L3MBTL4 LACC1 LACTB LACTB2 LAD1 LAGE3 LAIR1 LAMA1 LAMA2 LAMA4 LAMA5 LAMB1 LAMB2
LAMB4 LAMC1 LAMC2 LAMC3 LAMP1 LAMP2 LAMP3 LAMTOR1 LAMTOR2 LAMTOR3 LAMTOR4 LAMTOR5 LANCL1 LANCL2 LAP3 LAPTM4A LAPTM4B LAPTM5 LARGE1 LARGE2 LARP1 LARP1B LARP4 LARP4B LARP6
LARP7 LARS1 LARS2 LAS1L LASP1 LAT LAT2 LATS1 LATS2 LAX1 LAYN LBH LBR LBX1 LBX2 LCA5 LCA5L LCAT LCK LCLAT1 LCMT1 LCMT2 LCN10 LCN12 LCN2
LCN8 LCOR LCORL LCP1 LCP2 LCT LDAF1 LDAH LDB1 LDB2 LDHA LDHB LDHD LDLR LDLRAD1 LDLRAD3 LDLRAD4 LDLRAP1 LDOC1 LEAP2 LEF1 LEFTY1 LEFTY2 LEMD2 LEMD3
LENG1 LENG8 LEO1 LEP LEPR LEPROT LEPROTL1 LETM1 LETMD1 LEUTX LFNG LGALS1 LGALS3 LGALS3BP LGALS4 LGALS7 LGALS8 LGALS9 LGALS9B LGALS9C LGALSL LGI3 LGI4 LGMN LGR4
LGR6 LHFPL1 LHFPL2 LHFPL4 LHFPL5 LHFPL6 LHPP LHX8 LHX9 LIAS LIAT1 LIF LIFR LIG1 LIG3 LIG4 LILRA4 LILRB2 LILRB4 LIMA1 LIMCH1 LIMD1 LIMD2 LIME1 LIMK1
LIMK2 LIMS1 LIMS2 LIMS4 LIN28B LIN52 LIN54 LIN7A LIN7B LIN7C LIN9 LINC01545 LINC01547 LINC01558 LINC01560 LINC01565 LINC01588 LINC01600 LINC02691 LINC02693 LINC02694 LINC02868 LINC02872 LINC02903 LINC03124
LINGO2 LINGO4 LINS1 LIPA LIPC LIPE LIPG LIPI LIPJ LIPM LIPT1 LIPT2 LITAF LIX1 LIX1L LLGL1 LLGL2 LLPH LMAN1 LMAN1L LMAN2 LMAN2L LMBR1 LMBR1L LMBRD1
LMBRD2 LMCD1 LMF1 LMF2 LMLN LMNA LMNB1 LMNB2 LMNTD2 LMO2 LMO3 LMO4 LMO7 LMO7DN LMOD1 LMOD2 LMOD3 LMTK1 LMTK2 LMTK3 LNP1 LNPEP LNPK LNX1 LNX2
LOC100128374 LOC100130015 LOC100132247 LOC100288332 LOC100288336 LOC100506127 LOC100506302 LOC100653515 LOC101060037 LOC101060440 LOC285095 LOC728741 LOC81691 LOH12CR2 LONP1 LONP2 LONRF1 LONRF2 LONRF3 LOX LOXL1 LOXL2 LOXL4 LPAR1 LPAR2
LPAR6 LPCAT1 LPCAT2 LPCAT4 LPGAT1 LPIN1 LPIN2 LPIN3 LPL LPP LPXN LRAT LRATD1 LRATD2 LRBA LRCH1 LRCH2 LRCH3 LRCH4 LRFN3 LRFN4 LRG1 LRGUK LRIF1 LRIG1
LRIG2 LRIG3 LRIT2 LRMDA LRP1 LRP10 LRP11 LRP12 LRP1B LRP2 LRP2BP LRP3 LRP4 LRP5 LRP5L LRP6 LRP8 LRPAP1 LRPPRC LRR1 LRRC1 LRRC14 LRRC17 LRRC18 LRRC2
LRRC20 LRRC23 LRRC26 LRRC27 LRRC28 LRRC32 LRRC34 LRRC37A LRRC37A2 LRRC37A3 LRRC37B LRRC39 LRRC40 LRRC41 LRRC42 LRRC43 LRRC45 LRRC46 LRRC47 LRRC49 LRRC4C LRRC57 LRRC58 LRRC59 LRRC61
LRRC63 LRRC69 LRRC7 LRRC70 LRRC71 LRRC75A LRRC75B LRRC8A LRRC8B LRRC8C LRRC8D LRRC8E LRRC9 LRRCC1 LRRD1 LRRFIP1 LRRFIP2 LRRIQ1 LRRIQ3 LRRK1 LRRK2 LRRN1 LRRN2 LRRN3 LRSAM1
LRWD1 LSAMP LSG1 LSM1 LSM10 LSM12 LSM14B LSM3 LSM4 LSM5 LSM6 LSM7 LSMEM2 LSP1 LSR LSS LST1 LTA4H LTAP1 LTB4R LTBP1 LTBP2 LTBP3 LTBP4 LTBR
LTF LTN1 LTO1 LTV1 LUC7L LUC7L2 LUC7L3 LUM LURAP1 LURAP1L LUZP1 LUZP2 LVRN LXN LY6E LY6G5B LY6S-AS1 LY75-CD302 LY86 LY96 LYAR LYG1 LYL1 LYNX1 LYPD3
LYPD5 LYPD6 LYPD6B LYPLA1 LYPLA2 LYPLAL1 LYRM1 LYRM4 LYRM7 LYRM9 LYSET LYSMD1 LYSMD2 LYSMD3 LYSMD4 LYST LYVE1 LYZ LYZL1 LYZL2 LZIC LZTFL1 LZTR1 LZTS1 LZTS2
LZTS3 M1AP M6PR MAB21L4 MACF1 MACIR MACO1 MACROD1 MACROD2 MACROH2A1 MACROH2A2 MAD1L1 MAD2L1 MAD2L1BP MAD2L2 MADD MAEA MAEL MAF MAF1 MAFB MAFF MAFG MAFK MAGEB1
MAGEB10 MAGEB18 MAGEB5 MAGED1 MAGED2 MAGED4B MAGEE1 MAGEE2 MAGEF1 MAGEH1 MAGI1 MAGI2 MAGI3 MAGIX MAGOH MAGOHB MAGT1 MAIP1 MAK16 MAL MALL MALSU1 MALT1 MAMDC2 MAMDC4
MAML1 MAML2 MAML3 MAMLD1 MAN1A1 MAN1A2 MAN1B1 MAN1C1 MAN2A1 MAN2A2 MAN2B1 MAN2B2 MAN2C1 MANBA MANBAL MANEA MANEAL MANF MANSC1 MAOA MAOB MAP10 MAP1A MAP1B MAP1LC3A
MAP1LC3B MAP1LC3B2 MAP1S MAP2 MAP2K1 MAP2K2 MAP2K3 MAP2K4 MAP2K5 MAP2K6 MAP2K7 MAP3K1 MAP3K10 MAP3K11 MAP3K12 MAP3K13 MAP3K2 MAP3K20 MAP3K21 MAP3K3 MAP3K4 MAP3K5 MAP3K6 MAP3K7 MAP3K7CL
MAP3K8 MAP3K9 MAP4 MAP4K1 MAP4K2 MAP4K3 MAP4K4 MAP4K5 MAP6 MAP7 MAP7D1 MAP7D3 MAP9 MAPDA MAPK1 MAPK10 MAPK11 MAPK12 MAPK13 MAPK14 MAPK15 MAPK1IP1L MAPK3 MAPK4 MAPK6
MAPK7 MAPK8 MAPK8IP1 MAPK8IP3 MAPK9 MAPKAP1 MAPKAPK2 MAPKAPK3 MAPKAPK5 MAPKBP1 MAPRE1 MAPRE2 MAPRE3 MARCHF1 MARCHF2 MARCHF3 MARCHF4 MARCHF5 MARCHF6 MARCHF7 MARCHF8 MARCHF9 MARCKS MARCKSL1 MARF1
MARK1 MARK2 MARK3 MARK4 MARS1 MARVELD2 MARVELD3 MAST2 MAST3 MAST4 MASTL MAT2A MAT2B MATCAP1 MATCAP2 MATN2 MATR3 MAU2 MAVS MAX MAZ MB MB21D2 MBD1 MBD2
MBD3 MBD4 MBD5 MBD6 MBIP MBLAC2 MBNL1 MBNL2 MBNL3 MBOAT1 MBOAT2 MBOAT7 MBP MBTD1 MBTPS1 MBTPS2 MCAM MCAT MCC MCCC1 MCCC2 MCCD1 MCEE MCF2L MCFD2
MCL1 MCM2 MCM3 MCM3AP MCM4 MCM5 MCM6 MCM7 MCM8 MCM9 MCMBP MCOLN1 MCOLN3 MCPH1 MCRIP1 MCRIP2 MCRS1 MCTP1 MCTP2 MCTS1 MCU MCUB MCUR1 MDFIC MDGA1
MDH1 MDH1B MDH2 MDK MDM2 MDM4 MDN1 MDP1 ME1 ME2 ME3 MEA1 MEAF6 MEAK7 MECP2 MECR MED1 MED10 MED11 MED12 MED13 MED13L MED14 MED15 MED16
MED17 MED18 MED19 MED20 MED21 MED22 MED23 MED24 MED25 MED26 MED27 MED28 MED29 MED30 MED31 MED4 MED6 MED7 MED8 MED9 MEDAG MEF2A MEF2B MEF2C MEF2D
MEGF6 MEGF8 MEGF9 MEIS1 MEIS2 MELTF MEN1 MEOX2 MEPCE MEPE MERTK MESD MEST MET METAP1 METAP1D METAP2 METRN METRNL METTL1 METTL13 METTL14 METTL15 METTL16 METTL17
METTL18 METTL21A METTL22 METTL23 METTL24 METTL25 METTL25B METTL26 METTL27 METTL2A METTL2B METTL3 METTL4 METTL5 METTL6 METTL8 METTL9 MEX3C MEX3D MFAP1 MFAP2 MFAP3 MFAP3L MFAP4 MFAP5
MFF MFGE8 MFHAS1 MFN1 MFN2 MFNG MFRP MFSD1 MFSD11 MFSD12 MFSD2A MFSD6 MFSD6L MFSD8 MGA MGAT1 MGAT4A MGAT4B MGAT4C MGAT5 MGLL MGME1 MGMT MGP MGRN1
MGST1 MGST2 MGST3 MIA2 MIA3 MIB1 MIB2 MICAL1 MICAL2 MICALL1 MICALL2 MICOS10 MICOS13 MICU1 MICU2 MICU3 MID1 MID1IP1 MID2 MIDEAS MIDN MIEF1 MIEF2 MIEN1 MIER1
MIER2 MIER3 MIF MIF4GD MIGA1 MIGA2 MIIP MIMS1 MIMS2 MINDY1 MINDY2 MINDY3 MINK1 MINPP1 MIOS MIOX MIPEP MIPOL1 MIR1915HG MIS12 MIS18A MIS18BP1 MISO1 MISP MITD1
MITF MIX23 MKI67 MKKS MKLN1 MKNK1 MKNK2 MKRN1 MKRN2 MKS1 MKX MLC1 MLEC MLF1 MLF2 MLH1 MLH3 MLIP MLKL MLLT1 MLLT10 MLLT11 MLLT3 MLLT6 MLPH
MLST8 MLX MLXIP MLXIPL MLYCD MMAA MMAB MMACHC MMADHC MMD MMGT1 MMP1 MMP14 MMP15 MMP16 MMP19 MMP2 MMP24 MMP25 MMP28 MMP3 MMP8 MMP9 MMRN1 MMRN2
MMS19 MMS22L MMUT MNAT1 MND1 MNDA MNMIP1 MNS1 MNT MOAP1 MOB1A MOB1B MOB2 MOB3A MOB3B MOB3C MOB4 MOCS1 MOCS2 MOCS3 MOGAT1 MOGS MOK MON1A MON1B
MON2 MORC1 MORC2 MORC3 MORC4 MORF4L1 MORF4L2 MORN1 MORN2 MORN4 MOSPD1 MOSPD2 MOSPD3 MOV10 MOXD1 MPC1 MPC2 MPDU1 MPDZ MPEG1 MPG MPHOSPH10 MPHOSPH6 MPHOSPH8 MPHOSPH9
MPI MPIG6B MPLKIP MPND MPP1 MPP2 MPP3 MPP7 MPPE1 MPPED1 MPPED2 MPRIP MPST MPV17 MPV17L MPV17L2 MPZL1 MPZL2 MPZL3 MR1 MRAS MRC1 MRC2 MRE11 MREG
MRFAP1 MRFAP1L1 MRGBP MRGPRE MRI1 MRM1 MRM2 MRM3 MRNIP MRO MROH1 MROH2A MROH2B MROH8 MRPL1 MRPL10 MRPL11 MRPL12 MRPL13 MRPL14 MRPL15 MRPL16 MRPL17 MRPL18 MRPL19
MRPL2 MRPL20 MRPL21 MRPL22 MRPL23 MRPL24 MRPL27 MRPL28 MRPL3 MRPL32 MRPL33 MRPL34 MRPL35 MRPL36 MRPL37 MRPL38 MRPL39 MRPL4 MRPL40 MRPL41 MRPL42 MRPL43 MRPL44 MRPL45 MRPL47
MRPL48 MRPL49 MRPL50 MRPL51 MRPL52 MRPL53 MRPL54 MRPL55 MRPL57 MRPL58 MRPL9 MRPS10 MRPS11 MRPS12 MRPS14 MRPS15 MRPS16 MRPS17 MRPS18A MRPS18B MRPS18C MRPS2 MRPS21 MRPS22 MRPS23
